Organism: Homo sapiens
Source: RegNetwork

Targets (6):
CRY2 CRY1 CHEK1 TIPIN PER1 PER2

Regulator: TIMELESS (timeless circadian regulator)
